# Tcp11l1

Organism: Mus musculus
Source: miEAA, NPInter mature

microRNAs (3):
- mmu-miR-18a-3p
- mmu-miR-295-3p
- mmu-miR-770-3p
